positive regulation of free ubiquitin chain polymerization
Bos taurus, Gene Ontology annotations

Any process that activates or increases the frequency, rate or extent of free ubiquitin chain polymerization.

Identifier: GO:1904544
Synonyms: up regulation of free ubiquitin chain polymerization; up-regulation of free ubiquitin chain polymerization; upregulation of free ubiquitin chain polymerization
Parent terms: is a positive regulation of protein polymerization; is a regulation of free ubiquitin chain polymerization
Regulates: positively regulates free ubiquitin chain polymerization
Aspect: biological process
Evidence codes: IEA electronic annotation

Genes annotated directly (1):
- AMBRA1 (autophagy and beclin 1 regulator 1): involved in, IEA
